GO term: quorum sensing
Species: Dictyostelium discoideum
Database: Gene Ontology annotations
Description: The cell-cell signaling process in which single-celled organisms carry out coordinated responses by monitoring their own population density, and often also that of other microbes, by producing small, diffusible, signal molecules, detecting the concentration of these molecules, and triggering a signal transduction pathway when a certain threshold is reached. Quorum sensing can occur amongst microbial communities in the environment or within host organisms.
Identifier: GO:0009372
Synonyms: quorum sensing system
Parent terms: is a cell-cell signaling; is a detection of cell density
Aspect: biological process
Evidence codes: IDA direct assay; IMP mutant phenotype

Genes annotated directly (3):
- pldB (phospholipase D1): acts upstream of or within, IMP PMID:20950684
- DDB_G0288147 (PKC domain-containing protein, PE/DAG binding): acts upstream of or within, IMP PMID:28257811
- psiF (PA14 domain-containing protein): involved in, IDA PMID:15947191
